Organism: Homo sapiens
Source: Harmonizome dataset DisGeNET Gene-Disease Associations
Set type: disease
Association: gene-disease associations curated from genetic association studies
Measurement: genetic association by data aggregation from genome-wide association and other genetic association studies

Genes (33):
ADIPOQ, ADRA2A, AGL, AGPAT2, AKT2, BSCL2, CAV1, CAVIN1, CCND3, CIDEC, DPP4, GZMB, GZMH, HNF4A, INSR, ITM2A, LBR, LEP, LIPE, LMNA, LMNB1, LMNB2, LPL, PLIN1, PPARG,
RAB7A, RARB, RECQL5, SOST, SREBF1, SUMO1, WRN, ZMPSTE24

Set: Familial Partial Lipodystrophy
A lipodystrophy characterized by abnormal subcutaneous adipose tissue distribution beginning in late childhood or early adult life. (Human Disease Ontology, DOID_0050440)
Link: https://www.disgenet.org/browser/0/1/0/C0271694
